Organism: Homo sapiens
Source: Harmonizome dataset GAD Gene-Disease Associations
Set type: disease
Association: gene-disease associations curated from genetic association studies
Measurement: genetic association by data aggregation from genome-wide association and other genetic association studies

Genes (14):
MTHFR F5 GJB6 PLAT ITGA1 SLC26A4 ESPN F2 GJB2 SOD2 PON1 ITGA3 PON2 SERPINE1

Set: hearing loss/deafness
disease cluster belonging to disease group other (Genetic Association Database)
